MP:0009141 increased prepulse inhibition
Mus musculus, Enrichr library MGI Mammalian Phenotype 2017

Set type: genes associated with a phenotype

Genes (35):
- Cabp4 (calcium binding protein 4)
- Zfp536 (zinc finger protein 536)
- Scn9a (sodium channel, voltage-gated, type IX, alpha)
- Fmr1 (fragile X messenger ribonucleoprotein 1)
- Arrdc1 (arrestin domain containing 1)
- Yipf5 (Yip1 domain family, member 5)
- Htr1f (5-hydroxytryptamine (serotonin) receptor 1F)
- Rnf103 (ring finger protein 103)
- Ptdss1 (phosphatidylserine synthase 1)
- Ap4e1 (adaptor-related protein complex AP-4, epsilon 1)
- Laptm4a (lysosomal-associated protein transmembrane 4A)
- Setmar (SET domain without mariner transposase fusion)
- Abca6 (ATP-binding cassette, sub-family A member 6)
- Dnajb12 (DnaJ heat shock protein family (Hsp40) member B12)
- Acvr1b (activin A receptor, type 1B)
- Cyfip2 (cytoplasmic FMR1 interacting protein 2)
- Grid2 (glutamate receptor, ionotropic, delta 2)
- Mpi (mannose phosphate isomerase)
- Comt (catechol-O-methyltransferase)
- Ptpn5 (protein tyrosine phosphatase, non-receptor type 5)
- Herc3 (hect domain and RLD 3)
- Spns1 (SPNS lysolipid transporter 1, lysophospholipid)
- Disc1 (disrupted in schizophrenia 1)
- Grm4 (glutamate receptor, metabotropic 4)
- Impa2 (inositol monophosphatase 2)
- Zscan10 (zinc finger and SCAN domain containing 10)
- Bbs7 (Bardet-Biedl syndrome 7)
- Ntf5 (neurotrophin 5)
- Ntsr2 (neurotensin receptor 2)
- Klhl29 (kelch-like 29)
- Fus (fused in sarcoma)
- Gabbr1 (gamma-aminobutyric acid type B receptor subunit 1)
- Rab3ip (RAB3A interacting protein)
- Grin2b (glutamate receptor, ionotropic, NMDA2B (epsilon 2))
- Irf8 (interferon regulatory factor 8)
